# embryonic growth retardation

Organism: Mus musculus (genes given as human orthologs)
Source: Harmonizome dataset MPO Gene-Phenotype Associations
Set type: phenotype
Association: gene-phenotype associations from phenotyping studies of knockout mice
Measurement: association by various assays depending on phenotype

slow or limited development during the embryonic period (sensu Mus: up to E14, or the completion of organogenesis) (Mammalian Phenotype Ontology, MP_0003984)

Genes (408):
SUFU, MYCN, TFDP1, REV3L, UHRF1, MGAT1, CTNNB1, PLCG1, HAND2, RPL29, AGO2, ITGA5, SECISBP2, FOXO1, FOLR1, ALPG, FGF16, PDCD2, NUP133, LATS2, KDM6A, USP8, LIG1, TSC2, ERG,
P4HA1, GADD45GIP1, POR, PTPRJ, PTPN11, STK11, ACACA, HSPD1, NR4A3, SLC20A1, SMO, AMOT, MTTP, F3, STIL, BPTF, KMT2B, VPS54, GRHL2, HAS2, ERN1, ILK, NSDHL, GLI3, STEEP1,
TBXT, AFF4, E2F4, GNL3, SLC39A1, RTEL1, ZIC3, BCAR1, NCOA6, ZBTB17, ENPP2, TFPI, RBPJ, ACTB, SMN1, UCHL5, SLC19A1, ELP1, DPH3, COPS3, PKD1L1, PPARG, RICTOR, GNA13, OTX2,
ESRRB, BRCA1, RBMS1, UBP1, GATA6, RHEB, CFLAR, CENPA, FBXW7, BMP4, EFNB2, HSD17B12, UBE2L3, ATAD3A, MESP1, CDC25A, TAL1, HIRA, ELF5, SPTAN1, DAD1, MED23, BRD2, MYL2, CIRSR,
TRAIP, CDKN1C, GCLC, KAT2A, ITGB1, EHMT1, SPINT1, RAF1, FLRT3, CCDC134, TTBK2, PRKCI, EZH2, COPS5, RAD9B, SMYD1, EIF3M, TMED2, PAK4, RBM12, MED1, COQ7, BAP1, BRD1, TDG,
POGLUT1, C1QBP, BUB1B, ALAS1, MYL7, HHEX, BMPR2, RIF1, MTHFD1, AKAP13, BRCA2, DYRK1A, LRPPRC, TRIM28, TAF10, GLDC, PIK3C3, FBXW8, DNM1L, HTR2B, GJB2, ARID3B, HUWE1, FADD, PMM2,
TFAP2C, RASIP1, PARVA, RPL38, MYH9, BRAF, PRKAR1A, YWHAQ, SLC8A1, TFRC, SP2, MPI, TACC3, PELO, ITPK1, PLPP3, VPS53, JUP, PTPN23, AURKA, KAT7, PSMD4, PDPK1, HK2, SS18,
NKX2-5, MFN1, MTOR, PTEN, XBP1, NCSTN, FBXL5, VHL, ADAR, PSAT1, TTN, PTPN12, VCL, MTFMT, SLC7A7, FGFR2, FGF3, F2R, PRDM1, MAPK7, HNF4A, CENPC, RYBP, PDGFRA, TGFB1,
TET1, GATA4, RNF7, TGFBR2, ALX3, DLC1, DPH1, HDAC1, RAD51D, RB1, C1GALT1C1, EIF4G2, PEX5, ZNF148, IPMK, PTK2, ITGAV, TSC1, ERCC1, APEX1, KLF8, BICRAL, PROCR, POLB, DNMT3B,
BLM, GNPNAT1, SLC25A26, CSK, EPHB4, MAPK14, TBX20, LMNB1, TCOF1, MTHFD1L, PEG10, CHTOP, NOA1, GRK2, APLP2, PTH1R, ACVRL1, WDR48, MEN1, HAND1, HIF1A, HSD17B2, MED31, CREBBP, PPARD,
NOTCH1, STX1A, QKI, FEN1, TPT1, COMMD1, MIB1, POLG, IFT57, DERL1, MSX2, USP22, SLC2A1, SHH, ATG16L1, LAMTOR2, TMEM100, SMAD4, RNASEH2B, RRN3, MCM4, REST, MLST8, FRS2, KMT5B,
SNAI1, WASL, SETD2, CDH2, BTAF1, MYOCD, SMAD5, SETD1B, ETV6, ZDHHC15, TEK, PEPD, RBBP6, GLMN, PTPMT1, AXIN1, TENM4, RPS7, RYR2, PLK2, CHM, ATP11A, PKNOX1, DAXX, ZFP36L1,
MTERF3, PIK3CA, GRB10, VPS26A, LIAS, FZR1, PAK2, PTPN9, CDH5, RAD54L2, NOTCH2, UBR5, TGFBR1, MEF2C, ARC, ABI1, KDM8, KLF2, JAG1, ATP2C1, TNNT2, G3BP1, HNRNPU, SMAD2, PTPRB,
PDHA1, GTF2IRD1, LIG3, PIR, TRIM33, SLC39A2, GJC1, SLC39A4, BRWD3, POFUT1, GTF2I, ELAVL1, CCM2, IGF2, OVOL2, FDFT1, DLL4, CSNK2B, IFT88, BRK1, HLA-DOA, CUL4B, XIST, EP300, BMP8B,
ANKRD17, OPA1, SOX17, COPS8, ELOA, MAPK1, KRAS, FLT4, MDFI, MYC, H3-3A, SUPV3L1, RDH10, ABCA1, JUN, ASIP, LRP1, PARD3, HNF1B, DLD, FOXH1, CYCS, WASF2, ETV2, DDX11,
HUS1, PLOD3, FHOD3, YBX1, MB, NACA, SOX7, TMOD1, XRCC2, MAP4K4, HADHA, ARNT, FN1, SRF, LGR4, NFE2L1, DOT1L, BRD4, UGDH, ENG, WNK1, TRIP12, PAXIP1, MDM2, PNPLA6,
LAMA1, FANCA, KIFAP3, NUMB, FGFR1, TGIF1, PNN, EZR

Link: http://www.informatics.jax.org/searches/Phat.cgi?id=MP:0003984
